Organism: Macaca mulatta
Source: Gene Ontology annotations
Aspect: biological process
Evidence codes: IBA biological aspect of ancestor; IEA electronic annotation

Genes annotated directly: involved in, IEA (38):
- DNAH1 (dynein axonemal heavy chain 1)
- DNAH10 (dynein axonemal heavy chain 10)
- DNAH12 (dynein axonemal heavy chain 12)
- DNAH2 (dynein axonemal heavy chain 2)
- DNAH3 (dynein axonemal heavy chain 3)
- DNAH5 (dynein axonemal heavy chain 5)
- DNAH6 (dynein axonemal heavy chain 6)
- DNAH7 (dynein axonemal heavy chain 7)
- DNAH8 (dynein axonemal heavy chain 8)
- DNAH9 (dynein axonemal heavy chain 9)
- DNHD1 (dynein heavy chain domain 1)
- DYNC1H1 (dynein cytoplasmic 1 heavy chain 1)
- DYNC1I1 (dynein cytoplasmic 1 intermediate chain 1)
- DYNC1I2 (dynein cytoplasmic 1 intermediate chain 2)
- DYNC2H1 (dynein cytoplasmic 2 heavy chain 1)
- IFT81 (intraflagellar transport 81)
- KIF11 (kinesin family member 11)
- KIF16B (kinesin family member 16B)
- KIF17 (kinesin family member 17)
- KIF18A (kinesin family member 18A)
- KIF18B (kinesin family member 18B)
- KIF1A (kinesin family member 1A)
- KIF1B (kinesin family member 1B)
- KIF1C (kinesin family member 1C)
- KIF24 (kinesin family member 24)
- KIF26A (kinesin family member 26A)
- KIF26B (kinesin family member 26B)
- KIF3A (kinesin family member 3A)
- KIF4A (kinesin family member 4A)
- KIF4B (kinesin family member 4B)
- KIF5A (kinesin family member 5A)
- KIF5B (kinesin family member 5B)
- KIF5C (kinesin family member 5C)
- KIFC2 (kinesin family member C2)
- KIFC3 (kinesin family member C3)
- KTN1 (kinectin 1)
- RABL2B (RAB, member of RAS oncogene family like 2B)
- STARD9 (StAR related lipid transfer domain containing 9)

Genes annotated directly: involved in, IBA; IEA (13):
KIF12, KIF14, KIF19, KIF20A, KIF21B, KIF25, KIF2B, KIF2C, KIF3C, KIF6, KIF7, KIF9, KIFC1

Genes annotated directly: involved in, IEA; IBA (15):
CENPE, DYNC1LI1, DYNC1LI2, DYNLRB1, DYNLRB2, KIF13A, KIF13B, KIF15, KIF20B, KIF21A, KIF22, KIF23, KIF27, KIF2A, KIF3B

Genes annotated directly: involved in, IBA (13):
- BICD2 (BICD cargo adaptor 2)
- DRC5 (dynein regulatory complex subunit 5)
- DYNLT1 (dynein light chain Tctex-type 1)
- DYNLT2 (dynein light chain Tctex-type 2)
- DYNLT2B (dynein light chain Tctex-type 2B)
- DYNLT3 (dynein light chain Tctex-type 3)
- DYNLT4 (dynein light chain Tctex-type 4)
- DYNLT5 (dynein light chain Tctex-type family member 5)
- KIFAP3 (kinesin associated protein 3)
- KLC1 (kinesin light chain 1)
- KLC2 (kinesin light chain 2)
- KLC3 (kinesin light chain 3)
- KLC4 (kinesin light chain 4)

Further genes annotated to more specific terms (248):
A0A1D5Q2R6, A0A5F8AR36, ACTR10, ACTR1A, ACTR1B, ADCY10, ADCY3, AKAP3, AKAP4, AP3B1, AP3B2, AP3D1, AP3M1, AP3M2, AP3S1, ARHGAP21, ARL8A, ARL8B, ARMC10, ARMC12, ARMC2, ARMCX1, ARMCX2, ARMCX3, ARRB1,
ATG16L1, ATG5, ATP1A4, ATP2B4, BBOF1, BICD1, BICDL2, BLOC1S3, BLOC1S6, BORCS5, CABS1, CAMSAP3, CATSPER1, CATSPER2, CATSPER3, CATSPER4, CATSPERE, CATSPERZ, CCDC146, CCDC181, CCDC39, CCDC63, CEP131, CEP78, CFAP107,
CFAP157, CFAP161, CFAP20, CFAP206, CFAP210, CFAP221, CFAP276, CFAP43, CFAP44, CFAP45, CFAP46, CFAP47, CFAP52, CFAP54, CFAP58, CFAP61, CFAP65, CFAP68, CFAP70, CFAP77, CFAP90, CFAP95, CFAP97D1, CILK1, CIMAP1A,
CIMAP1B, CIMIP2A, CIMIP2C, CLIP3, CLN3, CYB5D1, DCTN2, DDX4, DLG2, DNAAF1, DNAAF11, DNAAF19, DNAAF2, DNAAF4, DNAAF5, DNAAF6, DNAI1, DNAI2, DNAI3, DNAI4, DNALI1, DRC4, DRC7, DRC9, DTNBP1,
DUSP21, DYNC2I1, DYNC2I2, DYNC2LI1, DYNLL1, DZIP1, EFCAB10, EFCAB6, EFCAB9, EFHB, EFHC2, ENKUR, F6UKE7, F7FQT4, FYCO1, GK2, GRK2, HDAC6, HIF1A, HNRNPU, HOATZ, HSBP1, HSPB1, HTT, HYDIN,
IFT122, IFT140, IFT172, IFT25, IFT27, IFT43, IFT46, IFT52, IFT54, IFT56, IFT57, IFT70A, IFT74, IFT88, ING2, IQUB, KATNB1, KPNB1, LCA5, LCA5L, LOC114669927, LOC695887, LOC703921, LRRC23, LRRC46,
LZTFL1, MAK, MAP1A, MECP2, MEIG1, MGARP, MNS1, NDE1, NDEL1, NEFH, NEFL, NETO1, NME5, NME7, NME8, ODAD3, ODAD4, PAFAH1B1, PCM1, PEX14, PFN4, PIERCE1, PIERCE2, QRICH2, RAB17,
RAB1A, RAB21, RFX3, RHOT1, RHOT2, RIBC1, RIBC2, ROPN1, ROPN1B, ROPN1L, RPGR, RSPH4A, RSPH6A, RSPH9, SEPTIN12, SFPQ, SLC22A16, SLC9B2, SNAPIN, SOD1, SORD, SPACA9, SPAG17, SPAG6, SPAG8,
SPEF2, SPEM1, SPG11, SPMIP10, SPMIP11, SPMIP6, SPMIP8, SPMIP9, SSX2IP, STAU1, STAU2, STPG3, SUN1, SUN2, SYBU, TBC1D21, TEKT1, TEKT2, TEKT3, TEKT4, TEKT5, TEKTIP1, TMEM108, TMEM201, TMEM232,
TNP1, TPGS1, TRAK1, TRAK2, TRIM46, TSSK4, TSSK6, TTC12, TTC21A, TTC21B, TTC29, TTLL1, TTLL3, TTLL5, TTLL8, TUBA4A, TXNDC2, VAMP7, VDAC3, WDR19, WDR35, YIF1B, ZMYND12

GO term: microtubule-based movement
A microtubule-based process that results in the movement of organelles, other microtubules, or other cellular components. Examples include motor-driven movement along microtubules and movement driven by polymerization or depolymerization of microtubules.
Identifier: GO:0007018
Parent terms: is a microtubule-based process
Child terms with annotated genes: cilium movement (156); transport along microtubule (125); establishment of mitochondrion localization, microtubule-mediated (18); microtubule sliding (1); chromosome movement towards spindle pole (5); microtubule plus-end directed mitotic chromosome migration (1)
